Organism: Canis lupus familiaris
Source: Gene Ontology annotations
Aspect: molecular function
Evidence codes: IEA electronic annotation

Genes annotated directly: enables, IEA (14):
ACOD1, DERA, FH, GLDC, HMGB1, HOGA1, MOCOS, NEIL2, NPL, POLB, PTGES2, THA1, TSEN2, TSEN34

Further genes annotated to more specific terms (163):
A0A8I3MNV6, A0A8I3N1E7, A0A8I3NAZ1, A0A8I3NGE7, A0A8I3NXQ5, A0A8I3PHH5, A0A8I3PI79, A0A8I3Q2T6, A0A8I3Q7R7, A0A8I3RUK5, A0A8I3S562, ACMSD, ACO1, ACO2, ADCY1, ADCY10, ADCY2, ADCY3, ADCY4, ADCY5, ADCY6, ADCY7, ADCY8, ADCY9, ADSL,
ALAD, ALDOA, ALDOB, ALDOC, ALKBH1, ALOX5AP, AMD1, APIP, ASL, AUH, AZIN1, BST1, CA1, CA10, CA11, CA12, CA13, CA14, CA2, CA3, CA4, CA5A, CA5B, CA6, CA7,
CA8, CA9, CBS, CD38, CDYL, CENPV, CHAC1, CHAC2, CLYBL, COQ4, CSAD, CTH, CYP1A1, CYP1A2, DDC, DDT, ECHDC1, ECHDC2, ECHDC3, ECHS1, EHHADH, ENO1, ENO2, ENO3, ENO4,
ENOSF1, ETNPPL, FAHD1, FASN, FECH, FTCD, GAD1, GAD2, GADL1, GATD1, GGACT, GGCT, GGCX, GLO1, GMDS, GOT1, GUCY1A1, GUCY1A2, GUCY1B1, GUCY2C, GUCY2D, GUCY2F, HACD1, HACD2, HACD3,
HACD4, HACL1, HADHA, HAL, HCCS, HDC, HMCES, HMGCL, HMGCLL1, HSD17B4, HTD2, IREB2, KYAT1, KYAT3, L3HYPDH, LOC479708, LOC483960, LTC4S, MGST2, MGST3, MLYCD, MOCS1, MVD, NAXD, NEIL3,
NPR1, NPR2, NTHL1, ODC1, OGG1, PAICS, PAM, PCBD1, PCBD2, PCK1, PCK2, PDXDC1, PISD, POLG, POLL, POLQ, PPCDC, PTGIS, RNASET2, RPS3, SCLY, SDS, SDSL, SGPL1, SGSM2,
SHMT2, TBXAS1, TGDS, TKFC, TPI1, UMPS, URAD, UROC1, UROD, UROS, UXS1, XRCC5, XRCC6

GO term: lyase activity
Catalysis of the cleavage of C-C, C-O, C-N and other bonds by other means than by hydrolysis or oxidation, or conversely adding a group to a double bond. They differ from other enzymes in that two substrates are involved in one reaction direction, but only one in the other direction. When acting on the single substrate, a molecule is eliminated and this generates either a new double bond or a new ring.
Identifier: GO:0016829
Parent terms: is a catalytic activity
Child terms with annotated genes: protoporphyrin ferrochelatase activity (1); carbon-carbon lyase activity (48); carbon-oxygen lyase activity (72); carbon-nitrogen lyase activity (14); carbon-sulfur lyase activity (11); phosphorus-oxygen lyase activity (28); protein-DNA covalent cross-linking activity (1)
